# Undi_erentiated stem-like cells, Spinal cord

Organism: Homo sapiens
Source: singleCellBase
Tissue: Spinal cord

Markers, PMID 32380268 (2):
NANOG, POU5F1

Papers: Characterization of Human iPSC-derived Spinal Motor Neurons by Single-cell RNA Sequencing
